Organism: Homo sapiens
Source: Harmonizome dataset DisGeNET Gene-Disease Associations
Set type: disease
Association: gene-disease associations curated from genetic association studies
Measurement: genetic association by data aggregation from genome-wide association and other genetic association studies

Genes (7):
C1QA, C4A, DNASE1, DNASE1L3, IRF5, PRKCD, STAT4

Gene list: Systemic Lupus Erythematosus
A chronic, relapsing, inflammatory, and often febrile multisystemic disorder of connective tissue, characterized principally by involvement of the skin, joints, kidneys, and serosal membranes. It is of unknown etiology, but is thought to represent a failure of the regulatory mechanisms of the autoimmune system. The disease is marked by a wide range of system dysfunctions, an elevated erythrocyte sedimentation rate, and the formation of LE cells in the blood or bone marrow. (Experimental Factor Ontology, EFO_0002690)
Link: https://www.disgenet.org/browser/0/1/0/C2677096
